# positive regulation of filopodium assembly

Organism: Homo sapiens
Source: miEAA, miRPathDB GO Biological process mature

microRNAs (6):
hsa-miR-133a-3p, hsa-miR-133b, hsa-miR-140-5p, hsa-miR-29a-3p, hsa-miR-29b-3p, hsa-miR-376c-3p
